GO term: cellular response to dexamethasone stimulus
Species: Sus scrofa
Database: Gene Ontology annotations
Description: Any process that results in a change in state or activity of a cell (in terms of movement, secretion, enzyme production, gene expression, etc.) as a result of a dexamethasone stimulus.
Identifier: GO:0071549
Parent terms: is a cellular response to glucocorticoid stimulus; is a response to dexamethasone; is a cellular response to ketone
Aspect: biological process
Evidence codes: IEA electronic annotation; ISS sequence or structural similarity

Genes annotated directly (4):
- NR3C1 (nuclear receptor subfamily 3 group C member 1): involved in, IEA
- AQP1 (aquaporin 1): involved in, IEA; ISS
- CASP9 (caspase 9): involved in, IEA
- TFAP4 (transcription factor AP-4): involved in, IEA
